# Palivizumab

Organism: Homo sapiens
Source: Harmonizome dataset DrugBank Drug Targets
Set type: drug
Association: protein-drug associations by manual literature curation
Measurement: association by literature curation

Genes (10):
C1QA, C1QB, C1QC, C1R, FCGR1A, FCGR2A, FCGR2B, FCGR2C, FCGR3A, FCGR3B

Link: http://www.drugbank.ca/drugs/DB00110
